MSANTD3 (Myb/SANT DNA binding domain containing 3)
Homo sapiens, ChEA3 tissue library, heart

Content: genes co-expressed with the factor in samples of this tissue

Co-expressed genes (300):
TM2D2, ARPC3, ACTR3, CPPED1, CDC50A, TIGAR, STT3A, ACTR2, TOR1A, TXNDC9, AAGAB, ARF6, BFAR, DCTD, ARF4, PWP1, ATP6V1B2, ANO10, PSMD5, FTSJ1, TMEM14A, MYL12B, TNFRSF10C, CAPZA1, YIPF5,
NIPA2, TRAPPC3, VAMP7, SRPRB, MTMR2, GLTP, CTTN, RARS1, GNAI2, ALG1, RNF121, GALNT1, INTS13, CALU, GNG12, IKBIP, HEXB, APMAP, CEP15, RAB5C, NECAP2, RALA, GOLT1B, TMED2, RAI14,
GOLPH3L, CDK7, ERLEC1, RABIF, ZSWIM3, CDC42, MSN, ATP6V1H, CLPTM1L, PSMD1, EI24, S100A16, FIG4, ADPRM, FKBP14, GOLGA5, TMEM181, CNIH1, DCAF13, HARBI1, SLC35B3, LRRC59, SNX7, SWAP70, BTBD10,
RNF145, ETF1, SDF2, CKLF, PHAX, ANXA2, NSF, RNF6, GPAT4, ALG5, PDIA6, CLP1, SRP54, F2R, VAMP3, FICD, APP, GTF2H1, CNN3, TMED9, TXNDC5, DCUN1D5, C10orf88, EMC7, RIPK2,
BZW1, KDELR2, SLC25A43, OGFOD1, KIF3B, ERGIC1, RMND1, TWF1, OSTC, TAF9, PGM3, RAB13, SSR1, EDEM2, ORMDL1, CAPN2, NCSTN, ZC3H15, DYNLT3, UBLCP1, ZUP1, CD63, PLRG1, EIF2S1, ARF3,
C8orf76, RRAS2, MINPP1, MCFD2, SLC35B2, PHF23, TOR1B, SDAD1, ATP1B3, PSMD2, KLHL20, PI4K2A, SELENOT, SEL1L3, RER1, TMEM243, AGA, STARD3NL, TAF13, NAGK, PTTG1IP, STX2, ASCC3, PDIA3, NCK1,
TM9SF2, APH1B, DOLK, RP2, RPN2, KYAT3, OSBPL3, PSMB5, LRRC8D, KATNA1, SLC66A3, PGM2, RASA3, PSMA5, COPB1, GAR1, TMEM237, CANT1, DUSP14, UBE2Z, YWHAB, YKT6, TRAF3, TES, LAMP2,
DEGS1, CLINT1, GTPBP4, TMCO1, CCNY, SLC39A6, DYNC1I2, TTC8, ACVR1, PRRG1, ABRAXAS2, GLT8D1, SEC61B, NAT1, ALG2, TBL2, ZMAT3, ULBP3, NRG1, ADTRP, CDK5, SEC24A, SURF4, VPS41, AP3S1,
ATP6AP2, ARFIP2, CABLES1, AP2S1, AP1S1, TXN, CRK, AZI2, VCF1, ARPC4, TMED3, MOSPD1, TCTN3, UFM1, C11orf24, TRIAP1, POP1, SSR3, RP11-686D22.7, HARS1, GNAQ, SCARB2, OAT, RPN1, SPART,
GSKIP, SLC71A1, RARS2, YIF1A, PRRC1, CRIM1, HDLBP, SSR2, SNX12, YME1L1, LTV1, NME1, SEC31A, ENTPD7, PNO1, CLTC, ERP44, DNASE2, EMP3, EDEM1, MTDH, BCAP31, TM9SF3, SARS1, MYDGF,
SLC39A11, PLS3, PDIA5, STK32B, RPS6KC1, NRBF2, SLC9D1, NCBP2, TP53RK, GNL1, RAB9A, ITGB5, PIGV, RAB1A, GPX8, GFPT1, ITGA5, TMSB10, PDCL, VOPP1, GFUS, OSGIN2, TSPAN5, PLIN3, FAM114A1,
RIC8A, PON2, ZFYVE1, WDR46, GOLGA7, PTPN1, SLC35C1, OSTF1, SMURF2, POGLUT2, FZD6, COLGALT1, ADAM10, SUSD1, KDSR, RPL26L1, RNF113A, BUD31, SFT2D1, BUB3, EVA1A, MFSD1, SLC71A2, STIMATE, LAMP1
